Organism: Homo sapiens
Source: Gene Ontology annotations
Aspect: molecular function
Evidence codes: EXP inferred from experiment; IBA biological aspect of ancestor; IDA direct assay; IEA electronic annotation; IMP mutant phenotype; NAS non-traceable author statement; TAS traceable author statement

Genes annotated directly (2):
- ATP7A (ATPase copper transporting alpha): enables, IDA PMID:10419525; IEA; IBA
- ATP7B (ATPase copper transporting beta): enables, NAS PMID:12763797; TAS PMID:16472602; EXP PMID:22240481; IMP PMID:9837819; 3 more

GO term: P-type monovalent copper transporter activity
Enables the transfer of a solute or solutes from one side of a membrane to the other according to the reaction: ATP + H2O + Cu+(in) = ADP + phosphate + Cu+(out).
Identifier: GO:0140581
Parent terms: is a copper ion transmembrane transporter activity; is a P-type ion transporter activity; is a ATPase-coupled monoatomic cation transmembrane transporter activity
